cardiovascular system (part 1 of 2)
Xenopus laevis, Alliance of Genome Resources curated wild-type expression

Anatomical system that has as its parts the heart and blood vessels.

Identifier: XAO:0000100
Parent terms: is a anatomical system

Genes expressed here (436):
- plk2.S: (NF stage 29 and 30, RNA in situ) PMID:16278889; (NF stage 26, RNA in situ) PMID:16278889
- vegfa.L: (NF stage 21, RNA in situ) PMID:9286596; (NF stage 26, RNA in situ) PMID:9286596; 3 more
- lmo3.S: (NF stage 26, RNA in situ) PMID:28584091; (NF stage 32, RNA in situ) PMID:21069823
- frzb.S: (NF stage 45, RNA in situ) PMID:19890915; (NF stage 41, RNA in situ) PMID:19890915; 1 more
- add1.S: (NF stage 11.5 to 35/36, RNA in situ) PMID:15465491
- fgf8.L: (NF stage 15 to 29/30, RNA in situ) PMID:19660447; (NF stage 29 and 30 to 31, RNA in situ) PMID:19660447; 1 more
- des.L: (NF stage 32, RNA in situ) PMID:22434732; (NF stage 35 and 36, RNA in situ) PMID:22434732; 2 more
- nog2.L: (NF stage 26, RNA in situ) PMID:16168719
- sox7.L: (NF stage 33 and 34, RNA in situ) PMID:14678825; (NF stage 33 and 34, RNA in situ) PMID:18472403; 3 more
- enpp2.S: (NF stage 37 and 38, RNA in situ) PMID:19598106
- vcan.L: (NF stage 23, RNA in situ) PMID:18486123; (NF stage 41, RNA in situ) PMID:18956330; 3 more
- rgs4.S: (NF stage 10.25 to 35/36, RNA in situ) PMID:10851124
- prpf39.L: (NF stage 32, RNA in situ) PMID:19681139
- anxa3.L: (NF stage 32 to 33/34, RNA in situ) PMID:26182056
- rad54l2.L: (NF stage 28 to 35/36, RNA in situ) PMID:14729263
- lyl1.L: (NF stage 26, RNA in situ) PMID:23637333
- casz1.L: (NF stage 35 and 36, RNA in situ) PMID:18410736; (NF stage 27, RNA in situ) PMID:18410736; 7 more
- ncoa2.L: (NF stage 32 to 46, RNA in situ) PMID:22196400
- rasgrp2.S: (NF stage 32, RNA in situ) PMID:19598105
- efnb1.L: (NF stage 32, RNA in situ) PMID:28096217; (NF stage 26, RNA in situ) PMID:23475958
- tnnc1.S: (NF stage 35 and 36 to 37/38, RNA in situ) PMID:21839736
- flt1.L: (NF stage 28 to 32, RNA in situ) PMID:26678600
- per1.L: (NF stage 37 and 38, RNA in situ) PMID:18716681
- tnni2.S: (NF stage 35 and 36, RNA in situ) PMID:12049779; (NF stage 42, RNA in situ) PMID:18804460
- irx5.L: (NF stage 26, RNA in situ) PMID:19268445; (NF stage 22 to 44, RNA in situ) PMID:18472403
- nedd9.S: (NF stage 13 to 29/30, RNA in situ) PMID:15763213
- klf13.L: (NF stage 35 and 36, RNA in situ) PMID:17053787; (NF stage 47, RNA in situ) PMID:17053787; 1 more
- galnt16.L: (NF stage 27, RNA in situ) PMID:18417620
- rrbp1.S: (NF stage 35 and 36 to 45, RNA in situ) PMID:28034797; (NF stage 35 and 36, RNA in situ) PMID:28034797
- sox10.L: (NF stage 39, RNA in situ) PMID:19890915; (NF stage 41 to 45, RNA in situ) PMID:19890915; 1 more
- kidins220.L: (NF stage 35 and 36, RNA in situ) PMID:24307304
- slc27a2.L: (NF stage 22, RNA in situ) PMID:15614783
- ccn2.L: (NF stage 32, RNA in situ) PMID:15105373
- klf2.L: (NF stage 33 and 34, RNA in situ) PMID:26198170
- carm1.S: (NF stage 25 to 40, RNA in situ) PMID:30127333
- irx4.L: (NF stage 37 and 38, RNA in situ) PMID:15736168; (NF stage 29 and 30, RNA in situ) PMID:21556064; 1 more
- itgb1.L: (NF stage 37 and 38, RNA in situ) PMID:7693527
- insm1.L: (NF stage 24, RNA in situ) PMID:18627098
- osgep.L: (NF stage 17, RNA in situ) PMID:34619372
- tbx20.L (T-box 20 L homeolog): (NF stage 32, RNA in situ) PMID:28237331; (NF stage 33 and 34, RNA in situ) PMID:22278918; 23 more
- myl3.L: (NF stage 39, RNA in situ) PMID:27217161
- nubp1.L: (NF stage 29 and 30, RNA in situ) PMID:23685253
- hk1.L: (NF stage 28, RNA in situ) PMID:11091085
- ranbp1.S: (NF stage 28, RNA in situ) PMID:10906471
- adgra2.L: (NF stage 29 and 30, RNA in situ) PMID:29462671; (NF stage 35 and 36, RNA in situ) PMID:29462671; 5 more
- fli1.S: (NF stage 41, RNA in situ) PMID:19890915; (NF stage 39 to 45, RNA in situ) PMID:19890915; 12 more
- gata4.S: (NF stage 37 and 38, RNA in situ) PMID:29217200; (NF stage 18, RNA in situ) PMID:23482489
- enah.L: (NF stage 35 and 36, RNA in situ) PMID:15778995
- flrt2.L: (NF stage 32 to 40, RNA in situ) PMID:14688794
- bmp7.L: (NF stage 26 to 28, RNA in situ) PMID:17294367; (NF stage 33 and 34 to 35/36, RNA in situ) PMID:28584091; 5 more
- epha4.S: (NF stage 33 and 34, RNA in situ) PMID:8575301
- wnt11.L: (NF stage 28, RNA in situ) PMID:30797757
- pkd1.L: (NF stage 66, RNA in situ) PMID:15996834
- pecam1.L: (NF stage 37 and 38, RNA in situ) PMID:28584091; (NF stage 40, RNA in situ) PMID:17412318
- myod1.S: (NF stage 31, RNA in situ) PMID:19123139; (NF stage 28, RNA in situ) PMID:14651922
- qki.S: (NF stage 24, RNA in situ) PMID:9303534
- arhgap45.L: (NF stage 32, RNA in situ) PMID:20308572
- hmga2.L: (NF stage 32, RNA in situ) PMID:18425117
- msx1.L: (NF stage 41, RNA in situ) PMID:19890915; (NF stage 27, RNA in situ) PMID:9272945; 4 more
- myh15.L: (NF stage 45, RNA in situ) PMID:15986480; (adult frog stage, RNA in situ) PMID:15986480
- vtn.L: (NF stage 37 and 38 to 44, RNA in situ) PMID:20302971
- camk1.L: (unfertilized egg stage to 37/38, RNA in situ) PMID:12628380
- eef1a2.L: (NF stage 66, RNA in situ) PMID:21722626
- arrb1.S (arrestin beta 1 S homeolog): (NF stage 21, RNA in situ) PMID:23665017; (NF stage 37 and 38, RNA in situ) PMID:23665017
- pkdcc.2.S: (NF stage 22, RNA in situ) PMID:15614783
- rbpms2.L: (NF stage 33 and 34 to 35/36, RNA in situ) PMID:10096065; (NF stage 33 and 34 to 35/36, RNA in situ) PMID:29518376; 5 more
- mmp9.S: (NF stage 40 to 42, RNA in situ) PMID:10767082; (NF stage 37 and 38, RNA in situ) PMID:10767082
- nkx2-5.S: (NF stage 39 to 45, RNA in situ) PMID:19890915; (NF stage 26 to 27, RNA in situ) PMID:7545912; 14 more
- alk.L: (NF stage 37 and 38 to 39, RNA in situ) PMID:28584091; (NF stage 33 and 34 to 35/36, RNA in situ) PMID:28584091
- irx1.L: (NF stage 35 and 36, RNA in situ) PMID:18715948; (NF stage 32 to 33/34, RNA in situ) PMID:15223346; 3 more
- insr.L: (NF stage 37 and 38, RNA in situ) PMID:10446274
- gata5.L: (NF stage 32, RNA in situ) PMID:23482489; (NF stage 29 and 30, RNA in situ) PMID:18410736
- prox1.L: (NF stage 35 and 36, RNA in situ) PMID:20439428; (NF stage 32 to 33/34, RNA in situ) PMID:20116373; 1 more
- foxc1.L: (NF stage 15 to 16, RNA in situ) PMID:19660447; (NF stage 29 and 30 to 31, RNA in situ) PMID:19660447; 2 more
- szl.L: (NF stage 20, RNA in situ) PMID:10960783
- isl1.S: (NF stage 20, RNA in situ) PMID:21763769; (NF stage 20, RNA in situ) PMID:18598690; 8 more
- sox8.L: (NF stage 41, RNA in situ) PMID:19890915; (NF stage 41, RNA in situ) PMID:21490068; 2 more
- foxc1.S: (NF stage 35 and 36, RNA in situ) PMID:9767159
- acta4.L: (NF stage 32, RNA in situ) PMID:12062089; (NF stage 33 and 34, RNA in situ) PMID:12062089
- cdk1.L: (NF stage 28, RNA in situ) PMID:12711547
- tmod1.L: (NF stage 29 and 30, RNA in situ) PMID:25431137
- erg.L: (NF stage 32 to 33/34, RNA in situ) PMID:20235229; (NF stage 32, RNA in situ) PMID:17412318; 7 more
- nkx2-3.L: (NF stage 9 to 33/34, RNA in situ) PMID:8582297
- fbrsl1.L: (NF stage 33 and 34, RNA in situ) PMID:38501224; (NF stage 37 and 38, RNA in situ) PMID:38501224; 1 more
- igfbp4.L: (NF stage 37 and 38, RNA in situ) PMID:18528331
- rbm24.L: (NF stage 35 and 36 to 37/38, RNA in situ) PMID:21839736; (NF stage 28, RNA in situ) PMID:25217815; 1 more
- sh3bgr.L: (NF stage 23, RNA in situ) PMID:26116879; (NF stage 28 to 29/30, RNA in situ) PMID:26116879; 2 more
- tacc3.L: (NF stage 42, RNA in situ) PMID:31031646
- hoxa1.L: (NF stage 24, RNA in situ) PMID:7851655
- lrrn1.L: (NF stage 28, RNA in situ) PMID:15893974
- timp3.L: (NF stage 66, RNA in situ) PMID:9573343
- per2.L: (NF stage 35 and 36, RNA in situ) PMID:18716681
- hipk1.L: (NF stage 35 and 36, RNA in situ) PMID:19183803; (NF stage 25 to 35/36, RNA in situ) PMID:19183803
- pdzrn3.L: (NF stage 37 and 38, RNA in situ) PMID:26934292
- bambi.L: (NF stage 28, RNA in situ) PMID:21633009
- tbx5.S: (NF stage 40, RNA in situ) PMID:16477648; (NF stage 33 and 34 to 35/36, RNA in situ) PMID:21490068; 15 more
- etv6.L: (NF stage 40 to 43, RNA in situ) PMID:20412772
- myf5.L: (NF stage 31, RNA in situ) PMID:11784034; (NF stage 37 and 38, RNA in situ) PMID:11784034; 4 more
- cdh2.S: (NF stage 26 to 32, RNA in situ) PMID:28634230; (NF stage 15 to 29/30, RNA in situ) PMID:19660447; 1 more
- acvr1.L: (NF stage 37 and 38 to 39, RNA in situ) PMID:28584091; (NF stage 33 and 34 to 35/36, RNA in situ) PMID:28584091
- mustn1.L: (NF stage 39, RNA in situ) PMID:22281807
- ctcf.L (CCCTC-binding factor L homeolog): (NF stage 37 and 38, RNA in situ) PMID:11900981
- fth1.L: (NF stage 48, RNA in situ) PMID:25715760
- wwtr1.L: (NF stage 32, RNA in situ) PMID:28096217
- gna14.S: (NF stage 35 and 36, RNA in situ) PMID:29530879
- cacna1h.L: (NF stage 29 and 30 to 31, RNA in situ) PMID:19795515; (NF stage 33 and 34 to 35/36, RNA in situ) PMID:19795515; 1 more
- slc8a1.S: (NF stage 35 and 36, RNA in situ) PMID:18492243
- isl1.L: (NF stage 28, RNA in situ) PMID:30797757; (NF stage 20, RNA in situ) PMID:28237811; 3 more
- acta1.S: (NF stage 29 and 30, RNA in situ) PMID:16248994; (NF stage 35 and 36 to 37/38, RNA in situ) PMID:21839736
- etv1.S: (NF stage 35 and 36, RNA in situ) PMID:10096063; (NF stage 28, RNA in situ) PMID:19059393
- mef2d.S: (NF stage 29 and 30 to 31, RNA in situ) PMID:19660447; (NF stage 29 and 30, RNA in situ) PMID:19389348; 5 more
- lhx9.L: (NF stage 46, RNA in situ) PMID:26811386
- tnni3.L: (NF stage 37 and 38, RNA in situ) PMID:17900553; (NF stage 37 and 38, RNA in situ) PMID:19441056; 46 more
- neb.L: (NF stage 15 to 43, RNA in situ) PMID:12729758
- nkx3-1.L: (NF stage 40, RNA in situ) PMID:12454933
- tcf3.L: (NF stage 31, RNA in situ) PMID:9739131; (NF stage 33 and 34, RNA in situ) PMID:9739131
- tbl1xr1.L: (NF stage 32, RNA in situ) PMID:20308572
- spry4.L: (NF stage 54, RNA in situ) PMID:24823862; (NF stage 52, RNA in situ) PMID:24823862; 2 more
- id2.L: (NF stage 37 and 38 to 39, RNA in situ) PMID:15242799
- akap12.L: (NF stage 29 and 30, RNA in situ) PMID:11165490
- myh7b.L: (NF stage 20 to 37/38, RNA in situ) PMID:22422726
- ckb.L: (NF stage 29 and 30, RNA in situ) PMID:9831640; (NF stage 41, RNA in situ) PMID:19598125
- smarca5.L: (NF stage 35 and 36, RNA in situ) PMID:14729263
- atp1b3.L: (NF stage 24 to 39, RNA in situ) PMID:11686233
- crip2.S: (NF stage 33 and 34, RNA in situ) PMID:26154325; (NF stage 29 and 30, RNA in situ) PMID:26154325
- foxf2.L: (NF stage 66, RNA in situ) PMID:20336609
- nrp1.L: (NF stage 24 to 33/34, RNA in situ) PMID:25403746
- ptbp1.S: (NF stage 33 and 34, RNA in situ) PMID:23124965
- marcksl1.L: (NF stage 33 and 34, RNA in situ) PMID:11732841
- rock2.L: (NF stage 33 and 34, RNA in situ) PMID:21282601
- egfl7.L: (NF stage 32, RNA in situ) PMID:26678600
- acvr2a.L: (NF stage 37 and 38 to 39, RNA in situ) PMID:28584091
- ckm.L (creatine kinase, M-type L homeolog): (NF stage 41, RNA in situ) PMID:19598125
- mid1.L: (NF stage 24 to 25, RNA in situ) PMID:27555585; (NF stage 37 and 38, RNA in situ) PMID:27555585; 4 more
- fubp1.L (far upstream element binding protein 1 L homeolog): (NF stage 33 and 34, RNA in situ) PMID:12403722
- h3-3b.S (H3.3 histone B S homeolog): (NF stage 28, RNA in situ) PMID:22813747
- notch1.S: (NF stage 32 to 35/36, RNA in situ) PMID:12454931; (NF stage 29 and 30, RNA in situ) PMID:12967562
- phox2a.S: (NF stage 14 to 21, RNA in situ) PMID:15261839
- pitx3.L: (NF stage 43, RNA in situ) PMID:16170783
- hyal2.L (hyaluronidase 2 L homeolog): (NF stage 28, RNA in situ) PMID:11804776; (NF stage 35 and 36 to 37/38, RNA in situ) PMID:11804776
- cav1.L: (NF stage 41, RNA in situ) PMID:33020520; (NF stage 37 and 38, RNA in situ) PMID:33020520
- tnnt2.L: (NF stage 43, RNA in situ) PMID:28237811
- tal1.L: (NF stage 32, RNA in situ) PMID:28584091; (NF stage 26, RNA in situ) PMID:28584091; 1 more
- popdc1.L: (NF stage 35 and 36, RNA in situ) PMID:16407138; (NF stage 41, RNA in situ) PMID:12049775; 3 more
- foxf1.L: (NF stage 39, RNA in situ) PMID:10525191; (NF stage 35 and 36 to 39, RNA in situ) PMID:10525191; 1 more
- smad3.L: (NF stage 33 and 34, RNA in situ) PMID:11404094; (NF stage 32, RNA in situ) PMID:21515365; 1 more
- prlr.L: (NF stage 66, RNA in situ) PMID:10830440
- hand2.L: (NF stage 24, RNA in situ) PMID:10906469; (NF stage 24, RNA in situ) PMID:19660447; 9 more
- lbh.L: (NF stage 13 to 29/30, RNA in situ) PMID:9831640
- cacna1c.S: (NF stage 33 and 34 to 35/36, RNA in situ) PMID:19795515; (NF stage 29 and 30 to 31, RNA in situ) PMID:19795515
- smarce1.L: (NF stage 29 and 30, RNA in situ) PMID:12128220
- gfi1.L: (NF stage 32, RNA in situ) PMID:27576864; (NF stage 28, RNA in situ) PMID:27576864; 1 more
- rps3a.S: (NF stage 29 and 30, RNA in situ) PMID:10906471
- tek.S: (NF stage 29 and 30, RNA in situ) PMID:16876154; (NF stage 26, RNA in situ) PMID:23637333; 2 more
- ltbp1.S: (NF stage 42, RNA in situ) PMID:12142025; (NF stage 35 and 36, RNA in situ) PMID:12142025
- ddit4.S: (NF stage 29 and 30 to 35/36, RNA in situ) PMID:15614765
- wdr54.L: (NF stage 28, RNA in situ) PMID:15977180
- bmp4.S: (NF stage 26 to 28, RNA in situ) PMID:17294367
- dkk2.L: (NF stage 32, RNA in situ) PMID:22196400
- wnt9a.L: (NF stage 35 and 36, RNA in situ) PMID:22028899
- ptbp3.S: (NF stage 33 and 34, RNA in situ) PMID:23124965
- en2.L: (NF stage 35 and 36, RNA in situ) PMID:25793641
- tead2.S: (NF stage 37 and 38, RNA in situ) PMID:17939122
- bmpr2.L: (NF stage 33 and 34 to 35/36, RNA in situ) PMID:28584091; (NF stage 37 and 38 to 39, RNA in situ) PMID:28584091
- myl7.L: (NF stage 32, RNA in situ) PMID:7926733; (NF stage 32, RNA in situ) PMID:25241353; 4 more
- egfl7.S: (NF stage 26, RNA in situ) PMID:23637333; (NF stage 29 and 30 to 39, RNA in situ) PMID:23639441
- fga.S (fibrinogen alpha chain S homeolog): (NF stage 40, RNA in situ) PMID:19285490
- hspb1.L: (NF stage 12 to 40, RNA in situ) PMID:17987658
- tbx18.L: (NF stage 33 and 34, RNA in situ) PMID:28702127; (NF stage 45, RNA in situ) PMID:26811386; 7 more
- runx1.L: (NF stage 39, RNA in situ) PMID:20711991; (NF stage 39, RNA in situ) PMID:28584091; 3 more
- ahr.L: (adult frog stage, RNA in situ) PMID:12893265
- rrbp1.L: (NF stage 35 and 36, RNA in situ) PMID:28034797
- acta2.L (actin alpha 2, smooth muscle L homeolog): (NF stage 33 and 34, RNA in situ) PMID:15965984; (NF stage 37 and 38, RNA in situ) PMID:18855898; 1 more
- atp2a2.S: (NF stage 26 to 37/38, RNA in situ) PMID:21074636
- shox2.L: (NF stage 25 to 42, RNA in situ) PMID:20858598
- xmc.S: (NF stage 32, RNA in situ) PMID:21526205
- trpm6.L: (NF stage 23, RNA in situ) PMID:29142255
- tbx2.L: (NF stage 31, RNA in situ) PMID:10704879; (NF stage 32 to 33/34, RNA in situ) PMID:15223346; 3 more
- slc43a2.L: (NF stage 37 and 38, RNA in situ) PMID:21069826; (NF stage 24, RNA in situ) PMID:21069826
- zfpm1.L: (NF stage 33 and 34 to 37/38, RNA in situ) PMID:10769228; (NF stage 27, RNA in situ) PMID:10769228; 4 more
- sulf1.L (sulfatase 1 L homeolog): (NF stage 29 and 30 to 44, RNA in situ) PMID:18617162
- ascl1.L: (NF stage 14 to 21, RNA in situ) PMID:15261839
- pkdcc.S: (NF stage 35 and 36, RNA in situ) PMID:26270962
- arhgap26.L: (NF stage 29 and 30, RNA in situ) PMID:21622574
- bmpr2.S: (NF stage 29 and 30, RNA in situ) PMID:17294367
- cdh5.L: (NF stage 28 to 32, RNA in situ) PMID:26678600; (NF stage 26 to 27, RNA in situ) PMID:23637333
- cacna1d.L: (NF stage 33 and 34 to 35/36, RNA in situ) PMID:19795515; (NF stage 24 to 26, RNA in situ) PMID:19795515; 1 more
- aldoa.S: (NF stage 35 and 36, RNA in situ) PMID:11287212; (NF stage 37 and 38, RNA in situ) PMID:11287212
- park7.L: (adult frog stage, RNA in situ) PMID:12128062
- entpd1.L: (NF stage 19 to 39, RNA in situ) PMID:16380227
- tal1.S: (NF stage 17, RNA in situ) PMID:16876154; (NF stage 43, RNA in situ) PMID:11030622; 5 more
- bmp2.S (bone morphogenetic protein 2 S homeolog): (NF stage 15 to 20, RNA in situ) PMID:19660447; (NF stage 26 to 28, RNA in situ) PMID:17294367; 5 more
- lfng.L: (NF stage 29 and 30, RNA in situ) PMID:9533951
- rasip1.S (Ras interacting protein 1 S homeolog): (NF stage 26, RNA in situ) PMID:21396893
- fam107a.S: (NF stage 26, RNA in situ) PMID:17637457; (NF stage 21 to 26, RNA in situ) PMID:17637457
- tprkb.L: (NF stage 40, RNA in situ) PMID:34619372
- ednra.L: (NF stage 31, RNA in situ) PMID:27677704; (NF stage 33 and 34, RNA in situ) PMID:27677704; 1 more
- khdrbs1.S: (NF stage 32, RNA in situ) PMID:18521943
- got1.S (glutamic-oxaloacetic transaminase 1 homeolog): (NF stage 41, RNA in situ) PMID:19598125; (NF stage 23, RNA in situ) PMID:19598125
- myl2.L: (NF stage 37 and 38, RNA in situ) PMID:14711876
- acvr2b.L (activin A receptor type 2B L homeolog): (NF stage 37 and 38 to 39, RNA in situ) PMID:28584091
- erg.S: (NF stage 33 and 34, RNA in situ) PMID:16750822
- s1pr2.S: (NF stage 40, RNA in situ) PMID:20712001
- id3.L: (NF stage 37 and 38, RNA in situ) PMID:14651922
- lefty1.L: (NF stage 26, RNA in situ) PMID:22227339
- tbx3.S: (NF stage 31, RNA in situ) PMID:10704879
- gata2.L: (NF stage 35 and 36, RNA in situ) PMID:28584091; (NF stage 43, RNA in situ) PMID:11030622; 4 more
- ifitm1.S: (NF stage 28, RNA in situ) PMID:15977180
- hap1.L: (NF stage 29 and 30, RNA in situ) PMID:15763213
- nes.S: (NF stage 26 to 32, RNA in situ) PMID:28634230
- myh6.S (myosin, heavy chain 6, cardiac muscle, alpha S homeolog): (NF stage 45, RNA in situ) PMID:15986480; (NF stage 27, RNA in situ) PMID:15673566; 19 more
- myo10.L (myosin 10 L homeolog): (NF stage 35 and 36, RNA in situ) PMID:19718754
- nexn.S: (NF stage 29 and 30, RNA in situ) PMID:19347954
- hao1.L: (NF stage 13 to 29/30, RNA in situ) PMID:9831640
- nop14.L: (NF stage 35 and 36 to 37/38, RNA in situ) PMID:24155242
- egln3.L: (NF stage 32 to 35/36, RNA in situ) PMID:22645445
- wbp2nl.L: (NF stage 32, RNA in situ) PMID:24155242
- hnrnpk.S (heterogeneous nuclear ribonucleoprotein K S homeolog): (NF stage 37 and 38, RNA in situ) PMID:18725517
- pitx2.S: (NF stage 31, RNA in situ) PMID:22177902; (NF stage 29 and 30, RNA in situ) PMID:24585437; 5 more
- crip1.S: (NF stage 37 and 38, RNA in situ) PMID:26154325; (NF stage 33 and 34, RNA in situ) PMID:26154325
- fam222b.S: (NF stage 35 and 36 to 37/38, RNA in situ) PMID:24155242
- ets1.S: (NF stage 39 to 40, RNA in situ) PMID:9303349
- elmo1.L: (NF stage 32, RNA in situ) PMID:25516973
- wt1.S: (NF stage 37 and 38 to 39, RNA in situ) PMID:8725280; (NF stage 35 and 36, RNA in situ) PMID:20431116; 1 more
- aldob.S (aldolase, fructose-bisphosphate B S homeolog): (NF stage 37 and 38, RNA in situ) PMID:11287212
